# spinocerebellar ataxia 38

Organism: Xenopus laevis
Source: Alliance of Genome Resources disease annotations
Evidence codes: IEA electronic annotation

An autosomal dominant cerebellar ataxia that is characterized by slowly progressive ataxia and nystagmus, presenting in mid-adulthood, and has material basis in mutation to the ELOVL5 gene.

Associated genes (2):
- elovl5.L (ELOVL fatty acid elongase 5 L homeolog): implicated via orthology, IEA based on ELOVL5 (Hsa)
- elovl5.S (ELOVL fatty acid elongase 5 S homeolog): implicated via orthology, IEA based on ELOVL5 (Hsa)

Identifier: DOID:0050985
Synonyms: ELOVL5-RELATED CONDITION; SCA38; spinocerebellar ataxia type 38
Parent terms: is a autosomal dominant cerebellar ataxia
